Structure: wing hinge
Species: Drosophila melanogaster
Database: Alliance of Genome Resources curated wild-type expression
Description: The small plates and sclerites at the proximal part of the wing lending support to the costal and radial veins.
Identifier: FBbt:00004731
Parent terms: is a multi-tissue structure; part of wing
Child terms with annotated genes: tegula (4); wing sclerite (3); axillary cord (2); alar lobe (6)

Genes expressed here (19):
- bi (bifid): (pupal stage, in situ reporter) PMID:15063183
- Coop (Corepressor of Pangolin): (larval stage, in situ reporter) PMID:24444601
- Cpr47Ee (Cuticular protein 47Ee): (third instar larval stage, in situ reporter) PMID:17174297
- crol (crooked legs): (larval stage, immunohistochemistry) PMID:18614577
- dpy (dumpy): (pupal stage P5, in situ reporter) PMID:26190146
- ds (dachsous): (third instar larval stage, in situ reporter) PMID:15175250
- eyg (eyegone): (larval stage, in situ reporter) PMID:12900462
- hng1 (hinge1): (larval stage, RNA in situ) PMID:24336749
- hng2 (hinge2): (larval stage, RNA in situ) PMID:24336749
- hng3 (hinge3): (larval stage, in situ reporter) PMID:24444601
- hth (homothorax): (third instar larval stage, in situ reporter) PMID:9450936; (third instar larval stage, RNA in situ) PMID:9450936; 1 more
- pdm3 (pou domain motif 3): (third instar larval stage, RNA in situ) PMID:17174297
- sd (scalloped): (wandering third instar larval stage, immunohistochemistry) PMID:23389965
- Stat92E (Signal-transducer and activator of transcription protein at 92E): (third instar larval stage, immunohistochemistry) PMID:23499656
- Tmc (Transmembrane channel-like): (adult stage, in situ reporter) PMID:27478019
- tnc (tenectin): (third instar larval stage, RNA in situ) PMID:20152825
- tsh (teashirt): (third instar larval stage, in situ reporter); (larval stage, in situ reporter) PMID:11880345
- upd1 (unpaired 1): (pharate adult stage P15, in situ reporter) PMID:23499656; (pharate adult stage P11(i), in situ reporter) PMID:23499656; 10 more
- wg (wingless): (adult stage, in situ reporter) PMID:8674417; (pupal stage P6, RNA in situ) PMID:20376004

Further genes annotated to more specific terms (10):
ara, ato, caup, Dll, dpp, fru, Psn, Ser, smid, Ten-m
